# intracellular phosphate ion homeostasis

Organism: Escherichia coli K-12
Source: Gene Ontology annotations
Aspect: biological process
Evidence codes: IEA electronic annotation; TAS traceable author statement

A homeostatic process involved in the maintenance of a steady state level of phosphate ions within a cell.

Genes annotated directly (1):
- phoU (negative regulator of the pho regulon): involved in, TAS PMID:18248418; IEA

Identifier: GO:0030643
Synonyms: cellular phosphate ion homeostasis; intracellular Pi homeostasis
Parent terms: is a phosphate ion homeostasis; is a intracellular chemical homeostasis
